Organism: Homo sapiens
Source: miEAA, GO Annotations indirect mature

microRNAs (224):
hsa-let-7b-5p, hsa-let-7e-5p, hsa-miR-105-5p, hsa-miR-106a-5p, hsa-miR-106b-5p, hsa-miR-10a-5p, hsa-miR-1224-3p, hsa-miR-1229-3p, hsa-miR-1247-3p, hsa-miR-1249-5p, hsa-miR-1251-3p, hsa-miR-1260a, hsa-miR-1260b, hsa-miR-1269a, hsa-miR-1269b, hsa-miR-1273h-5p, hsa-miR-1286, hsa-miR-1288-3p, hsa-miR-129-1-3p, hsa-miR-129-2-3p, hsa-miR-1301-5p, hsa-miR-130b-3p, hsa-miR-1321, hsa-miR-140-3p, hsa-miR-141-3p,
hsa-miR-142-3p, hsa-miR-142-5p, hsa-miR-143-5p, hsa-miR-149-3p, hsa-miR-149-5p, hsa-miR-155-5p, hsa-miR-17-5p, hsa-miR-181a-5p, hsa-miR-181b-5p, hsa-miR-181c-5p, hsa-miR-181d-5p, hsa-miR-185-5p, hsa-miR-188-3p, hsa-miR-192-5p, hsa-miR-197-3p, hsa-miR-198, hsa-miR-19a-3p, hsa-miR-19b-3p, hsa-miR-200a-3p, hsa-miR-203b-5p, hsa-miR-20a-5p, hsa-miR-20b-5p, hsa-miR-211-3p, hsa-miR-214-5p, hsa-miR-215-5p,
hsa-miR-22-3p, hsa-miR-24-3p, hsa-miR-25-5p, hsa-miR-2861, hsa-miR-30a-5p, hsa-miR-30b-3p, hsa-miR-30c-1-3p, hsa-miR-30c-2-3p, hsa-miR-30c-5p, hsa-miR-3120-3p, hsa-miR-3122, hsa-miR-3133, hsa-miR-3136-5p, hsa-miR-3140-5p, hsa-miR-3148, hsa-miR-3160-3p, hsa-miR-3160-5p, hsa-miR-3173-3p, hsa-miR-3177-5p, hsa-miR-3188, hsa-miR-3190-3p, hsa-miR-323b-5p, hsa-miR-324-5p, hsa-miR-328-3p, hsa-miR-331-3p,
hsa-miR-335-5p, hsa-miR-3609, hsa-miR-3659, hsa-miR-3661, hsa-miR-3671, hsa-miR-3689a-3p, hsa-miR-3689b-3p, hsa-miR-3689c, hsa-miR-3690, hsa-miR-3692-3p, hsa-miR-3908, hsa-miR-3913-5p, hsa-miR-3936, hsa-miR-3942-5p, hsa-miR-3944-5p, hsa-miR-410-5p, hsa-miR-421, hsa-miR-424-3p, hsa-miR-4262, hsa-miR-4267, hsa-miR-4280, hsa-miR-4284, hsa-miR-4300, hsa-miR-4306, hsa-miR-4327,
hsa-miR-4426, hsa-miR-4433a-3p, hsa-miR-4433b-3p, hsa-miR-4439, hsa-miR-4466, hsa-miR-4468, hsa-miR-4487, hsa-miR-4502, hsa-miR-450a-1-3p, hsa-miR-4511, hsa-miR-4513, hsa-miR-4515, hsa-miR-4520-3p, hsa-miR-455-3p, hsa-miR-4637, hsa-miR-4638-3p, hsa-miR-4644, hsa-miR-4647, hsa-miR-4658, hsa-miR-4660, hsa-miR-4662b, hsa-miR-4668-3p, hsa-miR-4668-5p, hsa-miR-4685-5p, hsa-miR-4699-5p,
hsa-miR-4703-5p, hsa-miR-4709-5p, hsa-miR-4712-3p, hsa-miR-4722-5p, hsa-miR-4728-5p, hsa-miR-4733-5p, hsa-miR-4739, hsa-miR-4740-5p, hsa-miR-4746-3p, hsa-miR-4756-5p, hsa-miR-4766-3p, hsa-miR-4768-3p, hsa-miR-4796-3p, hsa-miR-484, hsa-miR-493-5p, hsa-miR-494-5p, hsa-miR-499b-5p, hsa-miR-5004-5p, hsa-miR-505-3p, hsa-miR-511-5p, hsa-miR-519d-3p, hsa-miR-526b-3p, hsa-miR-544a, hsa-miR-548ah-5p, hsa-miR-548c-3p,
hsa-miR-548v, hsa-miR-551b-5p, hsa-miR-558, hsa-miR-5584-5p, hsa-miR-5590-3p, hsa-miR-5591-5p, hsa-miR-5680, hsa-miR-5691, hsa-miR-574-5p, hsa-miR-583, hsa-miR-605-5p, hsa-miR-606, hsa-miR-607, hsa-miR-6071, hsa-miR-6079, hsa-miR-610, hsa-miR-625-3p, hsa-miR-631, hsa-miR-634, hsa-miR-645, hsa-miR-646, hsa-miR-6499-3p, hsa-miR-6501-3p, hsa-miR-6502-5p, hsa-miR-6505-3p,
hsa-miR-6513-5p, hsa-miR-6516-5p, hsa-miR-6718-5p, hsa-miR-6726-5p, hsa-miR-6730-5p, hsa-miR-6731-5p, hsa-miR-6740-5p, hsa-miR-6748-3p, hsa-miR-675-5p, hsa-miR-6758-5p, hsa-miR-6760-5p, hsa-miR-6779-5p, hsa-miR-6780a-5p, hsa-miR-6785-5p, hsa-miR-6788-5p, hsa-miR-6790-5p, hsa-miR-6797-5p, hsa-miR-6799-5p, hsa-miR-6805-3p, hsa-miR-6811-3p, hsa-miR-6828-3p, hsa-miR-6833-5p, hsa-miR-6837-5p, hsa-miR-6855-3p, hsa-miR-6856-5p,
hsa-miR-6857-3p, hsa-miR-6865-3p, hsa-miR-6882-3p, hsa-miR-6883-5p, hsa-miR-6884-3p, hsa-miR-6885-3p, hsa-miR-6891-5p, hsa-miR-7106-5p, hsa-miR-7113-5p, hsa-miR-7114-5p, hsa-miR-7154-3p, hsa-miR-7845-5p, hsa-miR-7853-5p, hsa-miR-7977, hsa-miR-8078, hsa-miR-8085, hsa-miR-873-5p, hsa-miR-887-5p, hsa-miR-9-5p, hsa-miR-920, hsa-miR-92a-3p, hsa-miR-93-5p, hsa-miR-944, hsa-miR-95-5p

microRNA set: stearoyl-CoA 9-desaturase activity (GO:0004768)
